Organism: Xenopus tropicalis
Source: Gene Ontology annotations
Aspect: biological process
Evidence codes: IBA biological aspect of ancestor

Genes annotated directly (1):
- lig1 (ligase I, DNA, ATP-dependent): involved in, IBA

GO term: Okazaki fragment processing involved in mitotic DNA replication
Any DNA replication, Okazaki fragment processing that is involved in mitotic cell cycle DNA replication.
Identifier: GO:1903461
Synonyms: DNA replication, Okazaki fragment processing involved in DNA replication involved in S phase involved in mitotic cell cycle; DNA replication, Okazaki fragment processing involved in DNA replication involved in S-phase involved in mitotic cell cycle; DNA replication, Okazaki fragment processing involved in mitotic nuclear cell cycle DNA replication
Parent terms: is a DNA replication, Okazaki fragment processing; is a mitotic cell cycle process; part of mitotic DNA replication
